Organism: Homo sapiens
Source: Orphanet rare diseases and associated genes

Associated genes (1):
- NTRK1 (neurotrophic receptor tyrosine kinase 1): disease-causing germline mutation(s) (loss of function), PMID:20301726

Disease: Hereditary sensory and autonomic neuropathy type 4
A rare hereditary sensory and autonomic neuropathy characterized by anhidrosis, insensitivity to pain, self-mutilating behavior and episodes of fever.
Identifier: ORPHA:642
Parent terms: is a Autosomal recessive hereditary sensory and autonomic neuropathy; is a Rare syndromic intellectual disability without multiple congenital anomalies/dysmorphic syndrome
